microRNA set: Eif2b1
Species: Mus musculus
Database: miEAA, miRTarBase mature

microRNAs (2):
- mmu-miR-709
- mmu-miR-363-5p
